Organism: Bos taurus
Source: Gene Ontology annotations
Aspect: biological process
Evidence codes: IEA electronic annotation

Genes annotated directly (1):
- GATA4 (GATA binding protein 4): involved in, IEA

Further genes annotated to more specific terms (1):
- NOTCH1 (notch receptor 1)

GO term: atrioventricular valve formation
The developmental process pertaining to the initial formation of the atrioventricular valve from unspecified parts. This process begins with the specific processes that contribute to the appearance of the discrete structure and ends when the structural rudiment is recognizable.
Identifier: GO:0003190
Synonyms: AV valve formation
Parent terms: is a heart valve formation; part of atrioventricular valve morphogenesis
Child terms with annotated genes: mitral valve formation (1)
